Organism: Homo sapiens
Source: Enrichr library Rare Diseases AutoRIF ARCHS4 Predictions
Set type: genes associated with a disease
Resource: https://amp.pharm.mssm.edu/geneshot/

Genes (200):
ABTB1, AC018755.18, ADAM8, ADGRE5, ADGRG3, ADRM1, AGTRAP, ALDOA, ALG3, AP2S1, AP5B1, APOBR, ARF1, ARPC1B, ARPC4, ARRB2, ATP6V0B, ATP6V0D1, ATP6V0E1, ATP6V1F, ATRAID, AUP1, BCAP31, BID, BLVRB,
BRMS1, C19orf38, C5AR1, CAMKK1, CD14, CD1D, CD300LB, CDA, CEACAM3, CHCHD2, CHP1, CNPY3, COLGALT1, COPE, COPS6, COTL1, CPPED1, CSNK1A1, CTD-2272G21.2, CTSA, CTSS, CXCR1, CYBA, CYTH4, DOK3,
DPEP2, EFHD2, EIF3I, EIF6, ELOVL1, EMP3, FCN1, FGR, FKBP1A, FMNL1, FPR1, FRAT1, FTL, GBA1, GHITM, GLA, GLIPR2, GLT1D1, GMIP, GPBAR1, GPSM3, GPX1, GRN, GSTO1, HAX1,
HCK, HK3, HPS1, HS1BP3, HSD17B10, HTATIP2, ICAM3, IFITM2, IFNGR2, IKBKG, IL20RA, IMPDH1, ITGAX, JOSD2, LAMTOR1, LILRA1, LILRA2, LILRA5, LILRA6, LILRB2, LILRB3, LLNLF-173C4.2, LMAN2, LRRC25, LSM10,
MAD2L1BP, MMP25, MPEG1, MRPL37, MRPL40, MRPS24, MRPS9, MSRB1, MTX1, MYD88, MYDGF, MYO1F, NADK, NCF1, NCF1B, NCF1C, NCF2, NCF4, NFAM1, NINJ1, NXF1, OAZ1, OR7E28P, OSCAR, P2RY13,
PADI4, PGD, PILRA, PLBD1, PLEKHO2, PLP2, PRKCD, PSMA1, PSMA7, PSMB1, PSMB3, PSMB4, PSMB5, PSMB6, PSMB7, PSMC2, PSMD8, PTAFR, R3HDM4, RAB22A, RAB24, RAB5C, RAB5IF, RASGRP4, RGS14,
RHOG, RNASEK, RP4-669L17.8, RPN2, S100A11, SCAMP3, SCO2, SDHB, SEC13, SECTM1, SELPLG, SHKBP1, SIGLEC14, SIGLEC5, SIGLEC9, SIRPB1, SIRPB2, SLC25A5, SLC46A2, SNRPC, SPI1, SPR, SRXN1, STK40, STOML2,
STXBP2, TAGLN2, TALDO1, TBXAS1, TCIRG1, THEMIS2, TLR2, TMEM115, TNFRSF10C, TNFRSF1A, TNFRSF1B, TRAPPC1, TSPO, TUBG1, TWF2, TYROBP, UBE2L3, UFD1, VASP, VSIR, WAS, YIF1A, YIF1B, ZDHHC18, ZNF511

Gene set: Cerebral dysgenesis neuropathy ichthyosis and palmoplantar keratoderma syndrome
